Organism: Rattus norvegicus
Source: Reactome, Enrichment Map gene sets
Note: members projected from human orthologs

Genes (17):
- Carm1 (coactivator-associated arginine methyltransferase 1)
- Chd9 (chromodomain helicase DNA binding protein 9)
- Crebbp (CREB binding lysine acetyltransferase)
- Fabp1 (fatty acid binding protein 1)
- Hdac3 (histone deacetylase 3)
- Med1 (mediator complex subunit 1)
- Ncoa1 (nuclear receptor coactivator 1)
- Ncoa2 (nuclear receptor coactivator 2)
- Ncor2 (nuclear receptor co-repressor 2)
- Ppara (peroxisome proliferator activated receptor alpha)
- Rxra (retinoid X receptor alpha)
- Sin3a (SIN3 transcription regulator family member A)
- Sin3b (SIN3 transcription regulator family member B)
- Smarcd3 (SWI/SNF related BAF chromatin remodeling complex subunit D3)
- Tbl1x (transducin (beta)-like 1 X-linked)
- Tbl1xr1 (TBL1X/Y related 1)
- Tgs1 (trimethylguanosine synthase 1)

Pathway: Regulation of lipid metabolism by PPARalpha
Identifier: 10185471
